# lipase activator activity

Organism: Canis lupus familiaris
Source: Gene Ontology annotations
Aspect: molecular function
Evidence codes: IEA electronic annotation

Binds to and increases the activity of a lipase, an enzyme that catalyzes of the hydrolysis of a lipid.

Genes annotated directly (2):
- ABHD5 (abhydrolase domain containing 5, lysophosphatidic acid acyltransferase): enables, IEA
- APOA5 (apolipoprotein A5): enables, IEA

Further genes annotated to more specific terms (15):
APOC2 APOH ARHGAP6 ARL1 BTK CCL3 CCL8 HRAS LCK NSMAF PDGFRA PDGFRB PDPK1 PLAA STX4

Identifier: GO:0060229
Parent terms: is a enzyme activator activity
Child terms with annotated genes: phospholipase activator activity (12); sphingomyelin phosphodiesterase activator activity (2); lipoprotein lipase activator activity (3)
